# mitochondrial manganese ion transmembrane transport (GO:1990540)

Organism: Homo sapiens
Source: miEAA, GO Annotations indirect mature

microRNAs (6):
hsa-miR-1260b hsa-miR-192-5p hsa-miR-215-5p hsa-miR-30c-1-3p hsa-miR-331-3p hsa-miR-488-3p
